Organism: Homo sapiens
Source: Enrichr library Rummagene signatures
Set type: gene sets mined from supplementary tables of open-access papers
Resource: https://rummagene.com/

Labelled up (52):
FABP5P3, YWHAZ, PSG9, SERPINB13, CEACAM7, GSTP1, B4GALT1, CEACAM6, PSG8, IL36A, PSG7, PROM1, RAP1A, KRT9, PRDX6, DSG3, MUC16, CEACAM5, PSG1, MUC5B, KRT10, KRT1, DPP4, BPIFB2, PFN1,
TXN, PSG3, SERPINB5, PSG6, GDI2, PIGR, TFF3, PAM, SERPINB4, GLRX, CEACAM1, PSG4, ARHGDIB, PRDX1, PDCD6IP, CD59, ZG16B, EZR, KLK1, SPRR3, KLK11, FCGBP, SERPINB3, MIF, CSTB,
ERO1A, FABP5

Gene set: PMC8539015-ijms-22-11160.nxml--PROTEINS UP-REPRESENTED In S SEV OSCC FREE Vs
Study: PMC8539015
